Organism: Mus musculus
Source: MSigDB 2026.2.Mm, Mammalian Phenotype Ontology

Members (598):
2500002B13Rik, 9030622O22Rik, Abcb10, Abcb5, Abhd2, Abi3bp, Abra, Ace, Ace2, Acp1, Actc1dt, Adam29, Adam9, Adamts7, Adamtsl3, Adipoq, Adm2, Adora1, Adora2a, Adora2b, Adora3, Adprs, Aebp1, Afap1l2, Ager,
Agtr1a, Agtr2, Ahr, Aifm1, Aimp1, Ak1, Akap13, Akt1s1, Alkbh7, Ank2, Ankrd1, Anxa1, Apex1, Apln, Apoa1, Apod, Apoe, Apold1, Aqp4, Arhgap1, Arhgap21, Arpc3, Asph, Atp2a2, Atp5if1,
B4galt1, Bach1, Bbc3, BC004004, BC028528, Bcl2l13, Becn1, Bid, Birc5, Bmal1, Bmp5, Bnc1, Bnip3, Bub1b, C1qtnf7, C3, C6, Cacna1a, Calm1, Camk2a, Camk2d, Camk2g, Camk2n1, Camta2, Cand1,
Cand2, Capn8, Capn9, Casq2, Cav1, Cavin4, Ccdc51, Ccdc88c, Ccl2, Ccm2l, Ccn1, Ccn3, Ccr1, Ccr2, Ccr5, Cd19, Cd1d1, Cd274, Cd2ap, Cd300a, Cd300lb, Cd36, Cd40, Cd40lg, Cd44,
Cd55, Cd59a, Cd6, Cd74, Cd82, Cdk5rap1, Cdkn1a, Cdkn1b, Ceacam1, Cebpd, Cfh, Cfp, Cgn, Chaer1, Chrnb2, Chst14, Cirbil, Cirpil, Cldn2, Clec11a, Clic4, Clic5, Clock, Clspn, Cmah,
Cmtm3, Cnn1, Cnn2, Cnr1, Cntf, Col13a1, Col1a1, Col6a1, Col9a1, Colec11, Colgalt1, Colgalt2, Comp, Coro7, Cp, Cpb2, Cplane1, Cpxm2, Cr1l, Cr2, Creg1, Crp, Csrp1, Csrp2, Csrp3,
Cst3, Cst7, Cul5, Cx3cl1, Cx3cr1, Cxcr2, Cxcr3, Cysltr2, Daam1, Dact2, Dact3, Dapk1, Ddit3, Ddr2, Dffb, Dlc1, Dram2, Dsp, Dst, Dusp14, Dusp6, Dusp8, Dyrk1b, Dysf, Ednrb,
Egln1, Egr1, Elane, Eln, Emd, Emilin2, Enoph1, Entpd1, Epas1, Eppk1, Erfe, Erp44, Esm1, Esr1, Esr2, F11, F12, F13a1, F2r, F2rl1, F3, F9, Fah, Faim2, Fam13a,
Fam13b, Fam3d, Fam76b, Fasl, Fbln5, Fbxw5, Fcer1g, Fcgr4, Fcmr, Fga, Fgf2, Fhl1, Fibcd1, Flii, Flt1, Fn1, Folh1, Foxa2, Foxe3, Fpr2, G6pdx, Gab1, Gas5, Gata4, Gdf15,
Gfap, Gfer, Ggnbp1, Gipc1, Gja1, Gja5, Gjb3, Glp1r, Glrx3, Gm12610, Gm45670, Gnrhr, Gpa33, Gpr18, Gpr180, Gpr22, Gpx1, Gpx3, Grem2, Grid2, Grk5, Grm1, Grn, Gsdme, Gsk3b,
Gsn, Gt(ROSA)26Sor, Gucy2g, Habp2, Hc, Hdac2, Herpud1, Hint1, Hmox1, Hprt1, Hrc, Hspa12a, Hspa1b, Hspa5, Hspb1, Hsph1, Hyou1, Ier3, Ifi27, Ifng, Ighm, Il10, Il13, Il13ra2, Il18,
Il1b, Il1r1, Il1rn, Il22, Il27ra, Il4, Il6, Il6ra, Ilvbl, Inpp5f, Irf1, Irs1, Irs2, Itga1, Itgam, Itgb1bp2, Itgb3, Itgb6, Itprip, Jdp2, Jund, Kcnk2, Kcnn4, Kif5a, Kit,
Klf11, Klf15, Klf5, Klhl20, Klk6, Kpnb1, Krt15, Krt6a, Lactb, Laptm4b, Lbp, Ldb3, Lep, Lepr, Lgals3, Lgals7, Lif, Lims2, Litaf, Lpp, Lrrc25, Lta, Lum, Lypd3, Malat1,
Maoa, Map3k1, Map3k12, Map3k2, Map3k5, Mapk1, Mapk14, Mapk8, Mapk8ip1, Mapk9, Mapkapk2, Masp2, Mdga2, Mdk, Mecp2, Mep1b, Mff, Mgat5b, Mgmt, Mif, Mir143, Mir145a, Mir204, Mir214, Mir21a,
Mir22, Mir326, Mlip, Mlkl, Mmp11, Mmp13, Mmp2, Mmp3, Mmp7, Mmp9, Mpo, Mrpl3, Msmp, Msn, Mtg1, Mustn1, Mxra7, Mybpc3, Myc, Myd88, Mydgf, Myh11, Myl2, Mylk, Mylk3,
Myoz2, N4bp1, Nampt, Nbeal2, Ncf1, Ncoa6, Ndnf, Ndrg2, Ndrg4, Neb, Nebl, Neil3, Nek6, Nfatc3, Nfe2l2, Ngfr, Nlrp1b, Nlrp6, Nol3, Nono, Norad, Nos1, Nos2, Nos3, Notch3,
Nox1, Nox4, Npas2, Npl, Npr1, Nrip1, Nt5e, Obscn, Olfm1, Olr1, Omg, Or2l13b, Pacc1, Panx1, Panx2, Parp1, Pde9a, Pdgfrb, Penk, Pgf, Pgr, Pkn1, Pla2g10, Pla2g4a, Pla2g5,
Pla2g6, Plat, Plau, Plce1, Pld1, Plec, Plet1, Plg, Plin5, Plp2, Plppr5, Plxnd1, Popdc1, Popdc2, Postn, Ppara, Ppard, Pparg, Ppargc1a, Ppbp, Ppif, Ppm1a, Ppp3cb, Prkar1a, Prkca,
Prkcb, Prkcd, Prkce, Prkch, Prkn, Prl8a2, Prmt2, Prmt7, Prss8, Pspn, Pten, Ptger2, Ptgs1, Ptgs2, Pycr1, Rab26, Rabep2, Rac2, Raf1, Rasal3, Rassf1, Rbm7, Rcan1, Rdh13, Reg2,
Retnlb, Rfx4, Rhbdf2, Rnf213, Rock1, Rps6ka2, Rras, Rtn4r, Ryr2, S100a16, Scarb1, Scgb3a2, Scpep1, Sdc1, Sdc2, Sdc4, Serpina3k, Serpina3n, Serpind1, Serpine1, Serpine2, Serpinf2, Setd7, Sfrp2, Sftpb,
Sh3pxd2b, Sike1, Silc1, Sirt7, Skp2, Slc22a4, Slc29a1, Slc29a2, Slc34a2, Slc8a3, Slc9a1, Slpi, Slu7, Smad3, Smoc2, Snta1, Socs1, Sod1, Sod3, Sorbs3, Sorcs2, Sorl1, Sparc, Spp1, Sprr2f,
Sspn, Sstr2, Stat1, Stim2, Stip1, Stk11ip, Stk38, Stmn1, Stub1, Suco, Synm, Tbc1d25, Tcap, Tcf25, Tff2, Tff3, Tgfb1, Tgfb1i1, Tgfbi, Tgfbr1, Tgm2, Thbd, Thbs1, Thbs2, Thbs4,
Ticam1, Timm50, Timp1, Timp3, Timp4, Tincr, Tirap, Tlr2, Tlr3, Tlr4, Tmbim6, Tmem106a, Tmem11, Tmem135, Tmem219, Tnf, Tpm2, Trem1, Trim10, Trim47, Trp53, Trp63, Trpc4ap, Trpm2, Trpv1,
Trpv4, Tsc2, Txndc5, Txnip, Uaca, Ucp2, Uhmk1, Unc13d, Ung, Uqcrc1, Vcan, Vegfb, Vgll3, Vil1, Vstm4, Vtn, Vwf, Wdr83, Wfdc1, Wtip, Wwtr1, Ywhaq, Zeb1

Gene list: MP_ABNORMAL_RESPONSE_TO_INJURY
anomaly in the body's reaction to trauma, especially that by physical means
Exact source: MP:0005164
